GO term: proton channel activity
Species: Homo sapiens
Database: Gene Ontology annotations
Description: Enables the facilitated diffusion of a hydrogen ion (by an energy-independent process) involving passage through a transmembrane aqueous pore or channel without evidence for a carrier-mediated mechanism.
Identifier: GO:0015252
Synonyms: hydrogen ion channel activity
Parent terms: is a monoatomic cation channel activity; is a proton transmembrane transporter activity
Child terms with annotated genes: voltage-gated proton channel activity (1); proton-transporting ATP synthase activity, rotational mechanism (17)
Aspect: molecular function
Evidence codes: IBA biological aspect of ancestor; IDA direct assay; IEA electronic annotation; ISS sequence or structural similarity

Genes annotated directly (11):
- ASIC5 (acid sensing ion channel subunit family member 5): enables, IEA
- ATP5MC1 (ATP synthase membrane subunit c locus 1): enables, IDA PMID:37244256
- MT-ATP6 (mitochondrially encoded ATP synthase 6): enables, IDA PMID:37244256
- NOX5 (NADPH oxidase 5): enables, IDA PMID:11483596
- OTOP1 (otopetrin 1): enables, IDA PMID:29371428; IDA PMID:36266567; IEA; IBA
- OTOP2 (otopetrin 2): enables, IEA; ISS; IBA
- OTOP3 (otopetrin 3): enables, IEA; ISS; IBA
- SLC4A11 (solute carrier family 4 member 11): enables, IDA PMID:15525507
- SLC7A11 (solute carrier family 7 member 11): enables, IDA PMID:40280132
- STING1 (stimulator of interferon response cGAMP interactor 1): enables, IDA PMID:37535724; IDA (part of negative regulation of TORC1 signaling; part of positive regulation of lysosome organization) PMID:39423796; IDA (part of positive regulation of cytokine production; occurs in trans-Golgi network membrane) PMID:39947179; IEA
- TMEM175 (transmembrane protein 175): enables, IDA PMID:35333573; IDA PMID:35750034; IDA PMID:37390818; IEA

Further genes annotated to more specific terms (17):
- ATP6V0C (ATPase H+ transporting V0 subunit c)
- ATP5MG (ATP synthase membrane subunit g)
- ATP5F1D (ATP synthase F1 subunit delta)
- ATP5F1E (ATP synthase F1 subunit epsilon)
- ATP5PO (ATP synthase peripheral stalk subunit OSCP)
- ATP5F1C (ATP synthase F1 subunit gamma)
- ATP5MGL (ATP synthase membrane subunit g like)
- ATP5PB (ATP synthase peripheral stalk-membrane subunit b)
- HVCN1 (hydrogen voltage gated channel 1)
- ATP5MF (ATP synthase membrane subunit f)
- ATP5ME (ATP synthase membrane subunit e)
- ATP5F1B (ATP synthase F1 subunit beta)
- ATP5PF (ATP synthase peripheral stalk subunit F6)
- ATP5PD (ATP synthase peripheral stalk subunit d)
- ATP5F1EP2 (ATP synthase F1 subunit epsilon pseudogene 2)
- ATP5F1A (ATP synthase F1 subunit alpha)
- MT-ATP8 (mitochondrially encoded ATP synthase 8)
